# phospholipase D-activating G protein-coupled receptor signaling pathway

Organism: Mus musculus
Source: Gene Ontology annotations
Aspect: biological process
Evidence codes: IDA direct assay; IEA electronic annotation; ISO sequence orthology; ISS sequence or structural similarity

A G protein-coupled receptor signaling pathway in which the signal is transmitted via the activation of phospholipase D (PLD) and a subsequent increase in the intracellular concentration of phosphatidic acid (PA).

Genes annotated directly (4):
- Edn1 (endothelin 1): acts upstream of or within, IDA (occurs in astrocyte; occurs in corpus striatum) PMID:8978712
- App (amyloid beta precursor protein): acts upstream of positive effect, ISO
- Ccl5 (C-C motif chemokine ligand 5): involved in, ISS; IEA; ISO
- Htr2c (5-hydroxytryptamine (serotonin) receptor 2C): involved in, ISO

Identifier: GO:0031583
Synonyms: G-protein signalling, phospholipase D activating pathway; phospholipase D-activating G-protein coupled receptor signaling pathway
Parent terms: is a G protein-coupled receptor signaling pathway
